Organism: Caenorhabditis elegans
Source: WormEnrichr library GO Biological Process GeneRIF
Set type: genes linked to the term through PubMed papers that mention both

Genes (35):
- let-502 (Rho-associated protein kinase let-502)
- apl-1 (Amyloid-beta-like protein)
- gck-3 (Germinal center kinase 3)
- gck-1 (Germinal center kinase 1;non-specific serine/threonine protein kinase)
- chin-1 (Chimerin 2)
- fkh-9 (Forkhead transcription factor fkh-9)
- lin-32 (Protein lin-32)
- nos-2 (Nanos-type domain-containing protein)
- cep-1 (Transcription factor cep-1)
- let-23 (Receptor tyrosine-protein kinase let-23;receptor protein-tyrosine kinase)
- top-2 (DNA topoisomerase 2 top-2)
- rab-10 (Ras-related protein Rab-10)
- nos-1 (Nanos-type domain-containing protein)
- rhgf-2 (DH domain-containing protein)
- xnd-1 (X chromosome NonDisjunction factor)
- agef-1 (SEC7 domain-containing protein)
- exoc-7 (Exocyst complex component 7)
- tcc-1 (Ribosome-binding protein 1)
- lgl-1 (Lethal giant larvae homologue 2 domain-containing protein)
- elt-2 (Transcription factor elt-2)
- daf-16 (Forkhead box protein O)
- cdc-42 (Cell division control protein 42 homolog)
- bec-1 (Beclin homolog)
- unc-101 (AP-1 complex subunit mu-1-I;MHD domain-containing protein)
- arf-5 (ADP-ribosylation factor)
- atx-2 (Ataxin-2 homolog;Sm domain-containing protein)
- sar-1 (Small COPII coat GTPase SAR1)
- dbl-1 (Protein dbl-1)
- ccm-3 (Programmed cell death protein 10 homolog)
- glp-1 (glp-1/Notch intracellular domain)
- exoc-8 (Exocyst component Exo84 C-terminal domain-containing protein;PH domain-containing protein)
- par-2 (RING-type domain-containing protein)
- dpy-18 (Prolyl 4-hydroxylase subunit alpha-1)
- mab-3 (Protein male abnormal 3)
- vit-2 (Vitellogenin-2)

Gene list: regulation of cell size (GO:0008361)
